Therapeutic Target Database, literature-reported target

Drugs by highest clinical status
Investigative: [3H]estrone-3-sulphate (modulator)

Function: Mediates the Na(+)-independent transport of organic anions such as taurocholate, the prostaglandins PGD2, PGE1, PGE2, leukotriene C4, thromboxane B2 and iloprost.
Synonyms: Solute carrier organic anion transporter family member 2B1; Solute carrier family 21 member 9; SLC21A9; Organic anion transporter polypeptide-related protein 2; OATPRP2; OATPB; OATP2B1; OATP-RP2; OATP-B; KIAA0880
Gene: SLCO2B1
Target: Organic anion transporter B (SLCO2B1)
